psittaci
Homo sapiens, Harmonizome dataset GeneRIF Biological Term Annotations

Set type: biological term
Association: gene-biological term associations from literature-supported statements describing functions of genes
Measurement: association by literature curation

Genes (8):
- DYNC1H1 (dynein cytoplasmic 1 heavy chain 1)
- G3BP1 (G3BP stress granule assembly factor 1)
- HLA-A (major histocompatibility complex, class I, A)
- IFNGR1 (interferon gamma receptor 1)
- IGKV@ (immunoglobulin kappa variable cluster)
- IGLV@ (immunoglobulin lambda variable cluster)
- SNAPIN (SNAP associated protein)
- STAT1 (signal transducer and activator of transcription 1)
